# ZBTB8B (zinc finger and BTB domain containing 8B)

Organism: Homo sapiens
Source: ChEA3 tissue library, heart
Content: genes co-expressed with the factor in samples of this tissue

Co-expressed genes (300):
HELB, HNRNPA1P54, FAM227A, ZNF483, ZNF141, ASB3, ZNF445, ZNF26, SLC60A2, ZNF788P, ZNF595, ZNF430, ZNF519, SAG, ZNF268, PCDHA4, ZNF462, ATAD2B, KIF6, ARL17B, NPFFR1, ZNF708, KLRD1, ZBTB8A, AL023806.1,
SMAD2, MTRFR, ZNF431, AGO3, SMG1P3, SHISA9, MDM4, ZNF714, HINFP, ZNF551, ZNF426, KIR3DX1, ZNF793, TMEM212, TMEM213, ARID2, ZNF543, TNRC6B, OR7D2, ZNF552, AKR1B15, IYD, CA5A, FANCC, ZNF737,
CTCFL, GPATCH2L, RP11-169L17.3, MOGAT3, CDKL5, PDE6A, RNFT2, ZNF562, BCL2L14, ZNF549, ZNF101, C15orf40, FAM221A, CYB5R5, ZNF721, ZNF43, RP11-58E21.1, KIAA2012, ZNF254, LINC02898, XRCC2, BIRC6, MRPL42, ZKSCAN3, ZNF273,
CEP350, GSTO2, MRPS17P1, TCEANC2, MAPKAPK5, CENPC, SLC16A10, ZNF429, EMC3-AS1, ZNF587, CCDC30, LINC02210, OPRD1, ZNF460, KYNU, ZNF850, ZNF726, KRABD5, REV3L, TULP4, ERCC6L2, ZNF527, SCAF8, INO80D, ICE2,
MBD5, ZBED6, ZNF333, MTO1, CCDC122, ERVW-1, ZNF557, ZNF250, RP11-536C10.3, GYG2P1, SPATA6L, SSTR2, CRX, MYO9A, WDFY3, ZNF554, TBC1D32, MTPAP, USP8, TIAM2, ZNF660, C4BPB, ZNF674, ZBTB25, CNKSR3,
NOL9, ZNF490, GPALPP1, RALGAPA1P1, APOL4, CEP43, ABRAXAS1, NCBP3, RAPGEF6, ZNF451, EPC1, MCM9, ZNF37BP, CDKAL1, CFAP107, SMG1P1, AC073333.1, RP11-454F8.2, EFCAB6, CREG2, ZNF321P, SIGLEC8, AL365202.1, SETD2, KMT2A,
EDRF1, PUS7L, CHD6, ZNF81, TUT4, PPP5D1P, GPR82, CHD2, KCNB1, ZNF107, ANKRD36C, ANKS4B, BDP1, CEP152, RP11-455G16.1, BNIP3P37, GDAP2, ZNF3, RAD54L2, CFAP221, TTC28, ITK, AKAP5, NCMAP, TMEM33,
RNF168, CYP4F8, RHBG, ZNF44, ZNF493, CCL22, NIPBL, ZNF85, LRRC57, STK3, C2orf81, SSBP2, UBN2, VENTXP4, CCDC171, JMJD1C, BTBD7, MEIOC, TBC1D8B, BPTF, ZNF780A, RPS20P22, DICER1, KMT2C, ZPR1,
ZNF207, KANSL1, TRAPPC2, PDS5B, ZNF776, MPHOSPH9, ZFP14, MSH5, RP11-153I24.5, ZNF652, HAP1, SLC3A1, RAB11FIP1P1, PIK3C3, RP11-9J18.1, ANKRD36, ZNF791, MED28, IRGM, GSTCD, UBR5, ZNF236, SLC52A1, SLC25A21, GDPGP1,
USP6NL, TRABD2A, KAT6B, ZNF546, DDHD1, ZNF829, PHC3, NUGGC, ZC3H11D, LY9, RP11-47I22.4, PRR14L, MAS1, PRR3, TPH2, HERC1, SENP5, MPV17L, RDH16, KDM5A, SHPRH, NSD3, ESCO1, AP005901.1, VPS13B,
POFUT3, RTTN, GRK3, ANAPC1, MAGEB10, MAP3K4, PCDHB11, C6orf163, NRIP1, CFAP54, GON4L, SMG1P5, DENND4C, ZNF91, HMGB1P39, WDR17, SPICE1, BAZ2B, ADGRD2, SRFBP1, GPATCH2, CIMIP5, RBM26, SFI1, AC009967.3,
STXBP4, ZNF805, EFHC1, AC010287.1, ZNF124, RP5-1198O20.5, YWHAQP5, RP11-1023L17.1, ARFGEF1, CHST6, SETBP1, PRRG4, FAM135A, RP11-397P13.6, TRMT10B, PABPC1P11, ZNF716, KLF8, UGT1A1, ASXL3, RP11-226E21.4, CCDC150, POU5F2, HTT, KCNG4
